COMTD1 (Homo sapiens): relations recorded in curated interaction databases

COMTD1 interacts with ADSL (IntAct/BioGRID) [PMID 26186194, 28514442]; AGPAT2 (BioGRID) [PMID 33961781]; AIMP1 (BioGRID) [PMID 26186194, 33961781]; AKAP1 (BioGRID) [PMID 34079125]; ANKRD28 (BioGRID) [PMID 33961781]; APEX1 (BioGRID) [PMID 28986522]; ATXN10 (BioGRID) [PMID 33961781]; BRAT1 (BioGRID) [PMID 33961781]; BTAF1 (BioGRID) [PMID 33961781]; BUB1B (BioGRID) [PMID 33961781]; BZW1 (BioGRID) [PMID 26186194]; CAB39 (BioGRID) [PMID 33961781]; CAMK1 (BioGRID) [PMID 33961781]; CAND1 (BioGRID) [PMID 33961781]; CCNT1 (IntAct/BioGRID) [PMID 26186194, 28514442, 33961781]; CCNY (BioGRID) [PMID 33961781]; CCNYL1 (BioGRID) [PMID 33961781]; CDK5RAP3 (BioGRID) [PMID 33961781]; CIAO1 (BioGRID) [PMID 33961781]; CIAO2B (BioGRID) [PMID 33961781]; CIP2A (IntAct/BioGRID) [PMID 26186194, 28514442, 33961781]; CKAP5 (BioGRID) [PMID 33961781]; CLCC1 (BioGRID) [PMID 33961781]; CMTM6 (BioGRID) [PMID 33961781]; CNR2 (IntAct/BioGRID) [PMID 31616248].
COMTD1 interacts with COG1 (BioGRID) [PMID 33961781]; COG2 (BioGRID) [PMID 26186194, 33961781]; COG3 (BioGRID) [PMID 33961781]; COG4 (BioGRID) [PMID 33961781]; COG5 (IntAct/BioGRID) [PMID 26186194, 28514442, 33961781]; COG6 (BioGRID) [PMID 33961781]; COG7 (BioGRID) [PMID 33961781]; COG8 (BioGRID) [PMID 33961781]; COQ9 (BioGRID) [PMID 27499296]; CSE1L (BioGRID) [PMID 33961781]; CYFIP2 (BioGRID) [PMID 33961781]; DARS1 (IntAct/BioGRID) [PMID 26186194, 28514442]; DDX20 (BioGRID) [PMID 26186194, 33961781]; DIAPH3 (IntAct/BioGRID) [PMID 26186194, 28514442, 33961781]; DIPK2A (BioGRID) [PMID 33961781]; DNAAF5 (BioGRID) [PMID 26186194, 33961781]; DYM (BioGRID) [PMID 33961781]; ECE1 (BioGRID) [PMID 33961781]; EIF2B1 (BioGRID) [PMID 33961781]; EIF2B2 (BioGRID) [PMID 33961781]; EIF2B3 (BioGRID) [PMID 33961781]; EIF2B4 (BioGRID) [PMID 33961781]; EIF2B5 (BioGRID) [PMID 26186194, 33961781]; EIF4G3 (IntAct/BioGRID) [PMID 26186194, 28514442, 33961781]; EPRS1 (BioGRID) [PMID 26186194, 33961781].
COMTD1 interacts with ESR1 (IntAct/BioGRID) [PMID 31527615]; EXOC2 (BioGRID) [PMID 33961781]; EXOC4 (BioGRID) [PMID 33961781]; EXOC7 (BioGRID) [PMID 33961781]; FAM8A1 (BioGRID) [PMID 33961781]; FANCD2 (BioGRID) [PMID 33961781]; FBXL16 (BioGRID) [PMID 33961781]; FIRRM (BioGRID) [PMID 33961781]; GBF1 (BioGRID) [PMID 33961781]; GCN1 (BioGRID) [PMID 33961781]; GEMIN2 (IntAct/BioGRID) [PMID 26186194, 28514442, 33961781]; GEMIN4 (BioGRID) [PMID 33961781]; GEMIN5 (IntAct/BioGRID) [PMID 26186194, 28514442, 33961781]; GEMIN6 (BioGRID) [PMID 33961781]; GEMIN8 (BioGRID) [PMID 33961781]; GPM6A (BioGRID) [PMID 33961781]; GPN3 (BioGRID) [PMID 33961781]; GSDME (BioGRID) [PMID 33961781]; HAUS7 (IntAct/BioGRID) [PMID 26186194, 28514442, 33961781]; HEATR1 (BioGRID) [PMID 33961781]; HEATR3 (IntAct/BioGRID) [PMID 26186194, 28514442, 33961781]; HIP1R (IntAct/BioGRID) [PMID 26186194, 28514442, 33961781]; HOOK2 (BioGRID) [PMID 33961781]; HOOK3 (IntAct/BioGRID) [PMID 26186194, 28514442, 33961781]; IARS1 (IntAct/BioGRID) [PMID 26186194, 28514442, 33961781].
COMTD1 interacts with IFRD1 (IntAct/BioGRID) [PMID 26186194, 28514442, 33961781]; INIP (IntAct/BioGRID) [PMID 26186194, 28514442, 33961781]; INS (BioGRID) [PMID 32457219]; INTS1 (BioGRID) [PMID 33961781]; INTS12 (BioGRID) [PMID 33961781]; INTS2 (BioGRID) [PMID 33961781]; INTS3 (IntAct/BioGRID) [PMID 26186194, 28514442, 33961781]; INTS4 (BioGRID) [PMID 33961781]; IPO11 (IntAct/BioGRID) [PMID 26186194, 28514442, 33961781]; IPO4 (BioGRID) [PMID 33961781]; IPO7 (IntAct/BioGRID) [PMID 26186194, 28514442, 33961781]; IPO8 (BioGRID) [PMID 33961781]; IPO9 (IntAct/BioGRID) [PMID 26186194, 28514442, 33961781]; KARS1 (BioGRID) [PMID 33961781]; KIAA2013 (BioGRID) [PMID 33961781]; KNTC1 (BioGRID) [PMID 33961781]; KPNB1 (IntAct/BioGRID) [PMID 26496610, 33961781]; LRBA (BioGRID) [PMID 33961781]; LRIG2 (BioGRID) [PMID 33961781]; LRRC1 (BioGRID) [PMID 33961781]; MAD2L2 (IntAct/BioGRID) [PMID 29656893]; MARS1 (BioGRID) [PMID 33961781]; MIGA1 (IntAct/BioGRID) [PMID 26186194, 28514442, 33961781]; MMS19 (BioGRID) [PMID 33961781]; MSTO1 (IntAct/BioGRID) [PMID 26186194, 28514442, 33961781].
COMTD1 interacts with MT-CO1 (BioGRID) [PMID 33961781]; MTOR (BioGRID) [PMID 33961781]; NABP2 (BioGRID) [PMID 33961781]; NCAPD2 (BioGRID) [PMID 33961781]; NCAPD3 (BioGRID) [PMID 33961781]; NCAPG2 (BioGRID) [PMID 33961781]; NCAPH2 (BioGRID) [PMID 33961781]; NCDN (BioGRID) [PMID 33961781]; NLRX1 (BioGRID) [PMID 33961781]; NUP107 (BioGRID) [PMID 33961781]; NUP133 (BioGRID) [PMID 33961781]; NUP160 (BioGRID) [PMID 33961781]; NUP188 (BioGRID) [PMID 33961781]; NUP205 (BioGRID) [PMID 33961781]; NUP37 (BioGRID) [PMID 26186194, 33961781]; NUP85 (BioGRID) [PMID 33961781]; NUP98 (BioGRID) [PMID 26186194, 33961781]; OCLN (BioGRID) [PMID 33961781]; PAXIP1 (BioGRID) [PMID 22990118]; PBXIP1 (IntAct/BioGRID) [PMID 26186194, 28514442, 33961781]; PDCD4 (IntAct/BioGRID) [PMID 26186194, 28514442, 33961781]; PDS5A (BioGRID) [PMID 33961781]; PEX19 (IntAct/BioGRID) [PMID 26186194, 28514442, 33961781]; PGM3 (BioGRID) [PMID 33961781]; PGRMC2 (BioGRID) [PMID 33961781].
COMTD1 interacts with PHAX (BioGRID) [PMID 33961781]; PHKA1 (IntAct/BioGRID) [PMID 26186194, 28514442, 33961781]; PHKG2 (IntAct/BioGRID) [PMID 26186194, 28514442, 33961781]; PLEKHA4 (BioGRID) [PMID 31091453]; PNO1 (IntAct/BioGRID) [PMID 26186194, 28514442, 33961781]; PPFIBP1 (BioGRID) [PMID 33961781]; PPP4R2 (BioGRID) [PMID 26186194]; PPP4R3A (BioGRID) [PMID 33961781]; PPP4R3B (IntAct/BioGRID) [PMID 26186194, 28514442, 33961781]; PPP6C (BioGRID) [PMID 33961781]; PPP6R1 (BioGRID) [PMID 33961781]; PRMT9 (IntAct/BioGRID) [PMID 26186194, 28514442, 33961781]; QARS1 (BioGRID) [PMID 33961781]; RANBP2 (BioGRID) [PMID 26186194, 33961781]; RANBP6 (BioGRID) [PMID 33961781]; RARS1 (IntAct/BioGRID) [PMID 26186194, 28514442, 33961781]; RGPD5 (IntAct/BioGRID) [PMID 26186194, 28514442, 33961781]; RGPD6 (IntAct/BioGRID) [PMID 26186194, 28514442, 33961781]; SAAL1 (BioGRID) [PMID 26186194, 33961781]; SETX (IntAct/BioGRID) [PMID 26186194, 28514442, 33961781]; SLC30A9 (BioGRID) [PMID 33961781]; SLC39A10 (BioGRID) [PMID 33961781]; SLC39A11 (BioGRID) [PMID 33961781]; SLC39A14 (BioGRID) [PMID 33961781]; SLC39A4 (BioGRID) [PMID 33961781].
COMTD1 interacts with SLC39A6 (BioGRID) [PMID 26186194]; SMC2 (BioGRID) [PMID 33961781]; SMC4 (BioGRID) [PMID 33961781]; SMN1 (BioGRID) [PMID 33961781]; SMN2 (BioGRID) [PMID 33961781]; SPAG9 (IntAct/BioGRID) [PMID 28514442, 33961781]; STAG2 (IntAct/BioGRID) [PMID 26186194, 28514442, 33961781]; STK11IP (IntAct/BioGRID) [PMID 26186194, 28514442, 33961781]; STK17B (BioGRID) [PMID 33961781]; SUGP1 (IntAct/BioGRID) [PMID 26186194, 28514442, 33961781]; SYNGR2 (BioGRID) [PMID 33961781]; SYVN1 (BioGRID) [PMID 33961781]; TARS3 (BioGRID) [PMID 33961781]; TBC1D15 (BioGRID) [PMID 33961781]; TBC1D8 (BioGRID) [PMID 33961781]; TBC1D9B (BioGRID) [PMID 33961781]; TBRG4 (BioGRID) [PMID 33961781]; TFIP11 (IntAct/BioGRID) [PMID 26186194, 28514442, 33961781]; THADA (BioGRID) [PMID 33961781]; TKFC (BioGRID) [PMID 33961781]; TMPRSS2 (BioGRID) [PMID 34709727]; TNPO1 (BioGRID) [PMID 33961781]; TNPO2 (IntAct/BioGRID) [PMID 26186194, 28514442, 33961781]; TNPO3 (IntAct/BioGRID) [PMID 26186194, 28514442, 33961781]; TOP3B (BioGRID) [PMID 35748872].
COMTD1 interacts with TRIM25 (BioGRID) [PMID 29117863]; TTI1 (BioGRID) [PMID 33961781]; TTYH3 (BioGRID) [PMID 33961781]; TUBA1A (BioGRID) [PMID 33961781]; TUBA1C (BioGRID) [PMID 33961781]; UBQLN1 (IntAct/BioGRID) [PMID 25416956]; UFL1 (BioGRID) [PMID 33961781]; UPF2 (BioGRID) [PMID 15231747]; UPK2 (BioGRID) [PMID 33961781]; USO1 (BioGRID) [PMID 33961781]; USP28 (IntAct/BioGRID) [PMID 26186194, 28514442, 33961781]; VAC14 (BioGRID) [PMID 33961781]; VAPB (BioGRID) [PMID 33961781]; VPS28 (BioGRID) [PMID 33961781]; VPS8 (BioGRID) [PMID 33961781]; WAPL (IntAct/BioGRID) [PMID 26186194, 28514442, 33961781]; XPO1 (BioGRID) [PMID 33961781]; XPO4 (IntAct/BioGRID) [PMID 26186194, 28514442, 33961781]; XPO5 (BioGRID) [PMID 33961781]; XPO6 (BioGRID) [PMID 33961781]; XPO7 (BioGRID) [PMID 33961781]; XPOT (BioGRID) [PMID 33961781]; ZNG1A (BioGRID) [PMID 33961781]; ZRANB1 (BioGRID) [PMID 35944360]; ZW10 (BioGRID) [PMID 33961781].